Disease: Li-Fraumeni syndrome 2
Species: Rattus norvegicus
Database: Alliance of Genome Resources disease annotations
Description: A Li-Fraumeni syndrome that has material basis in heterozygous mutation in the CHEK2 gene on chromosome 22q12.1.
Identifier: DOID:0111504
Synonyms: cancer predisposition syndrome, CHEK2-related; LFS2; TPDS4; tumor predisposition syndrome 4; tumor predisposition syndrome 4, breast/prostate/colorectal
Parent terms: is a Li-Fraumeni syndrome; is a Tumor Predisposition Syndrome
Evidence codes: IEA electronic annotation

Associated genes (1):
- Chek2 (checkpoint kinase 2): implicated via orthology, IEA based on CHEK2 (Hsa)
